microRNA set: transcription corepressor activity
Species: Mus musculus
Database: miEAA, miRPathDB GO Molecular function mature

microRNAs (8):
mmu-miR-23b-3p, mmu-miR-582-5p, mmu-miR-2861, mmu-miR-511-5p, mmu-miR-135a-5p, mmu-miR-23a-3p, mmu-miR-135b-5p, mmu-miR-532-5p
